GO term: RISC complex binding
Species: Bos taurus
Database: Gene Ontology annotations
Description: Binding to a RISC complex.
Identifier: GO:1905172
Synonyms: RNA-induced silencing complex binding
Parent terms: is a ribonucleoprotein complex binding
Aspect: molecular function
Evidence codes: IEA electronic annotation; ISS sequence or structural similarity

Genes annotated directly (4):
- CSDE1 (cold shock domain containing E1): enables, IEA
- DHX9 (DExH-box helicase 9): enables, IEA; ISS
- SND1 (staphylococcal nuclease and tudor domain containing 1): enables, IEA
- XPO5 (exportin 5): enables, IEA
